Organism: Homo sapiens
Source: Harmonizome dataset GeneRIF Biological Term Annotations
Set type: biological term
Association: gene-biological term associations from literature-supported statements describing functions of genes
Measurement: association by literature curation

Genes (22):
AR, BAX, BRMS1, CASP3, CDKL5, CHM, CSF2RA, EDA, F8, FGF13, FLNA, FOXP3, MECP2, MTM1, NEWENTRY, PLP1, RBM10, RBM3, RBMX, RHO, RP2, XIST

Gene set: xchromosome
The sex chromosome present in both sexes of species in which the male is the heterogametic sex. Two copies of the X chromosome are present in each somatic cell of females and one copy is present in males. (Gene Ontology, GO_0000805)
